Gene set: adult walking behavior (GO:0007628)
Species: Drosophila melanogaster
Database: FlyEnrichr library GO Biological Process 2018
Set type: genes annotated to a Gene Ontology biological process

Genes (14):
iav btv TBPH Tk Nlg2 ey mbm CASK Trpgamma ebo oc tay hiw sim
